microRNA set: GO0042994 cytoplasmic sequestering of transcription factor
Species: Mus musculus
Database: miEAA, miRWalk GO mature

microRNAs (2):
mmu-miR-340-5p mmu-miR-9-5p
